Organism: Sus scrofa
Source: Gene Ontology annotations
Aspect: molecular function
Evidence codes: IEA electronic annotation

Genes annotated directly: enables, IEA (10):
PIK3CB, PIKFYVE, PIP4K2B, PIP4K2C, PIP5K1A, PIP5K1B, PIP4K2A, PIP5K1C, PIK3C3, PIP5KL1

Further genes annotated to more specific terms (11):
PI4KA, PIK3C2A, PI4KB, PI4K2B, ATM, PIK3C2B, PIK3CG, PI4K2A, PIK3C2G, PIK3CD, PIK3CA

GO term: phosphatidylinositol kinase activity
Catalysis of the reaction: ATP + a phosphatidylinositol = ADP + a phosphatidylinositol phosphate.
Identifier: GO:0052742
Synonyms: 1-phosphatidylinositol kinase activity
Parent terms: is a lipid kinase activity; is a phosphotransferase activity, alcohol group as acceptor
Child terms with annotated genes: 1-phosphatidylinositol-3-phosphate 5-kinase activity (1); 1-phosphatidylinositol 4-kinase activity (4); 1-phosphatidylinositol-3-kinase activity (9); 1-phosphatidylinositol-4-phosphate 5-kinase activity (8); 1-phosphatidylinositol-5-phosphate 4-kinase activity (3); 1-phosphatidylinositol-4-phosphate 3-kinase activity (6); 1-phosphatidylinositol-4,5-bisphosphate 3-kinase activity (5); 1-phosphatidylinositol-5-kinase activity (1)
